Organism: Homo sapiens
Source: Probes & Drugs

Targets (49):
- ACK2: biochemical pActivity 5.73
- AGRA: biochemical pActivity 4.77
- AHR (aryl hydrocarbon receptor): agonist
- AKR1B1 (aldo-keto reductase family 1 member B): biochemical pActivity 5.57
- ALDH1A1 (aldehyde dehydrogenase 1 family member A1): biochemical pActivity 4.85
- ALOX15 (arachidonate 15-lipoxygenase): biochemical pActivity 5.0
- APEX1 (apurinic/apyrimidinic endodeoxyribonuclease 1): biochemical pActivity 4.45
- BLM (BLM RecQ like helicase): biochemical pActivity 5.45
- CSNK2A1 (casein kinase 2 alpha 1): inhibitor; biochemical pActivity 5.78
- CSNK2A2 (casein kinase 2 alpha 2): biochemical pActivity 6.12
- CSNK2A3 (casein kinase 2 alpha 3): biochemical pActivity 5.72
- CSNK2B (casein kinase 2 beta): biochemical pActivity 6.12
- CTSL (cathepsin L): biochemical pActivity 5.0
- CYP1A1 (cytochrome P450 family 1 subfamily A member 1): biochemical pActivity 4.91
- CYP1A2 (cytochrome P450 family 1 subfamily A member 2): biochemical pActivity 5.43
- CYP1B1 (cytochrome P450 family 1 subfamily B member 1): biochemical pActivity 5.43
- CYP2C19 (cytochrome P450 family 2 subfamily C member 19): biochemical pActivity 4.85
- CYP2C9 (cytochrome P450 family 2 subfamily C member 9): biochemical pActivity 5.25
- CYP2D6 (cytochrome P450 family 2 subfamily D member 6 (gene/pseudogene)): biochemical pActivity 4.7
- CYP3A4 (cytochrome P450 family 3 subfamily A member 4): biochemical pActivity 5.0
- ELANE (elastase, neutrophil expressed): biochemical pActivity 4.28
- EPHX2 (epoxide hydrolase 2): biochemical pActivity 4.44
- ESR1 (estrogen receptor 1): biochemical pActivity 5.84
- ESR2 (estrogen receptor 2): biochemical pActivity 5.55
- FTL (ferritin light chain): biochemical pActivity 4.4
- FTO (FTO alpha-ketoglutarate dependent dioxygenase): biochemical pActivity 5.34
- FUCA1 (alpha-L-fucosidase 1): biochemical pActivity 4.5
- GMNN (geminin DNA replication inhibitor): biochemical pActivity 4.9
- HDAC6 (histone deacetylase 6): biochemical pActivity 5.97
- HIF1A (hypoxia inducible factor 1 subunit alpha): biochemical pActivity 5.0
- HSD17B10 (hydroxysteroid 17-beta dehydrogenase 10): biochemical pActivity 6.4
- KMT2A (lysine methyltransferase 2A): biochemical pActivity 4.4
- LEF: biochemical pActivity 5.6
- LMNA (lamin A/C): biochemical pActivity 8.25
- MAOA (monoamine oxidase A): cellular pActivity 5.37
- MAOB (monoamine oxidase B): cellular pActivity 5.49
- MAPK1 (mitogen-activated protein kinase 1): biochemical pActivity 4.93
- MAPT (microtubule associated protein tau): biochemical pActivity 4.92
- MEN1 (menin 1): biochemical pActivity 4.4
- NPC1 (NPC intracellular cholesterol transporter 1): biochemical pActivity 4.69
- PIM1 (Pim-1 proto-oncogene, serine/threonine kinase): biochemical pActivity 5.6
- POLB (DNA polymerase beta): biochemical pActivity 4.95
- PSMB1 (proteasome 20S subunit beta 1): biochemical pActivity 6.62
- PSMB2 (proteasome 20S subunit beta 2): biochemical pActivity 4.68
- PSMB5 (proteasome 20S subunit beta 5): biochemical pActivity 5.91
- PTP4A3 (protein tyrosine phosphatase 4A3): biochemical pActivity 5.46; cellular pActivity 4.5
- RORC (RAR related orphan receptor C): biochemical pActivity 4.45
- THPO (thrombopoietin): biochemical pActivity 4.9
- TSHR (thyroid stimulating hormone receptor): biochemical pActivity 5.1

Compound: EMODIN
